Organism: Homo sapiens
Source: Harmonizome dataset Phosphosite Textmining Biological Term Annotations
Set type: biological term
Association: protein-biological term associations by occurrence of biological term in abstracts of publications describing phosphosite on protein
Measurement: association by text-mining

Genes (423):
CNP HNRNPA1 ACACA ETS2 CDKN1B BCL2 CDK5 PTPN11 H3-3A NFKBIA ACTN4 PPP2CA XRCC6 HBP1 NEDD4L SOX2 MAPK4 NSMF IL6ST LEPR SGK1 RBPJ JUN STK39 DUSP4
AKAP12 NCOA3 EWSR1 ARRB1 OXSR1 SP1 YAP1 RPS6KA3 STAP2 LRP6 NR2C1 MST1R EIF4B IRAK1 TAB1 DIXDC1 TAOK2 DNM1L CTNNB1 HAND1 WASF2 ATF1 TLR8 MAP2K3 SCNN1G
SRPK1 WWC1 POU4F1 H3C1 BMPR2 PXN RRN3 RAD9A CDKN1C PAK2 CHUK ZBTB16 MELK BTK RUNX1 RPS6KA6 GSK3A FLRT1 GAB1 EEF2 SKAP1 TP53 FSCN1 PTK2B AR
PDGFRA IP6K2 SREBF2 FYN EPOR ADRB2 KLF4 KDR CITED2 OLIG2 STK24 EGFR SKAP2 SYK MEF2C MAPK7 FOXM1 RPA2 DOK2 LGR5 MAP2K4 KLC2 ERBB3 SLC6A2 ATR
MAP3K7 MAPKAPK2 PPARGC1A IRX2 ARHGAP5 IRF3 LAT MAZ CEACAM1 EZH2 SHC1 DLG2 KSR2 GJA1 STMN2 LYN PLA2G4A MYC PIAS2 SMAD4 CALD1 KAT7 MAP2K2 CARHSP1 RPS6KA1
MKNK1 PRKCD MYL12B EP300 PRL OSMR MYH9 DUSP6 SOX9 PRKCE CDX2 H3-3B ESR2 SHC3 AQP2 NR4A1 FOXC1 RAF1 NKX3-1 DUSP1 MAP2K1 EZR NEUROG1 PARP1 CD34
FGFR2 SYN1 BIK ETS1 IL22RA1 S100A9 NDFIP2 FOSL2 MAPK8 BAZ1B IRS1 ERBB2 LIPE PROM1 DUSP29 MYOD1 PML GSK3B RPTOR RGS19 SMAD3 MAP3K5 EIF4G3 JDP2 PTTG1
SH2B3 NFAT5 BAD ELK3 CDKN1A SMAD2 CRK ATXN1 MAPK12 AKT2 PRLR DAB2IP LAT2 BAG2 BMPR1A MKNK2 SNAI1 NOS3 EIF4E GATA4 PKDCC F3 EXOC7 MME TSC2
OPRK1 PTPN3 LIMK1 RNF2 LGALS3 MAPK9 ATF2 SMARCD3 DISC1 FOSL1 MAP3K11 PTPN5 MYL9 PELP1 CREB1 STK11 NPM1 IQGAP1 RAPGEF1 YWHAZ RPS6 STRAP SOS1 MYLK PAK1
PRKD1 BMI1 GRIA1 MAP2K6 SETDB1 NBN KIDINS220 MACF1 POLR2A DOK1 HDAC5 CDCA5 SP3 PDHA1 SLAMF1 ELK4 CEBPA CDH5 THOC5 CHEK2 GAB2 PTPN6 BRAF RBM4 PPP1CA
STAR PPP1R12C FTH1 L1CAM PTPN12 DAPK1 PDGFRB PPP2R5B ADD1 RB1 ESPL1 PTK2 STIM1 SFN SPI1 TWIST1 TEK PRKCB METTL1 CDK2 WNK1 PEA15 IKBKB BMX YBX1
MYB KRAS SREBF1 MCL1 PRKAA1 ZAP70 MAPT LPCAT2 CSF2RB MAP3K8 RELA SH3GL1 YES1 CFL1 JAK2 MAPK10 CREBBP LCP2 ELK1 KRT8 CAMK2A FOXO3 DAXX ATM SMAD5
KALRN KIT CAPN2 CD79A CSF1R BCL2L11 AURKA POU5F1 ETV1 H2AX INSR CCND1 RPS6KB1 SPRY2 DUSP5 AKT1 PPARA TLE1 MAPK15 RUNX2 NEUROD1 MAPK8IP3 STAT1 SSB SPRED1
GFAP FYB1 MITF PBK GRB2 STAT3 CD19 FOXO4 SLC9A1 HSPB1 CDK1 TFRC ELF4 DLG4 FGFR1 MAPK3 FOXO1 MAPK14 KIRREL1 PGR CHEK1 TP63 PDE6G SMAD1 PPP1R1B
FLT3 NR3C1 TAL1 CRYAB MEF2A SRC ELAVL1 KSR1 STAT5A MAPK6 SIK1 PITPNB RET MTOR LCK EEF2K CAMK1 TFEB STMN1 SMAD9 RXRA MDM2 GATA1 TCP1 CASP1
ESR1 NDRG1 IGF1R SH3BP5 TBX2 WWTR1 GAP43 ITGB4 EIF4EBP1 NF2 MAPK1 NCOA1 FLNA SRF APP PRKCZ PRKCA ZFYVE16 ZFP36 TGFBR2 MZF1 RARA KARS1 ASAP1 CXCR4
SLC12A2 SMAD7 ADAM17 ETV6 RPS6KA5 KCND2 KAT5 MAP3K3 DAPP1 MPL CROCC TPM1 CAD IL7R NTRK2 SIRT1 EIF2S1 CEBPB NEUROG2 SCNN1B BLVRA MARCKS PLK1

Gene list: map-kinase-signaling-system
